Radiation-Induced Cancer
Homo sapiens, Harmonizome dataset DisGeNET Gene-Disease Associations

Link: https://www.disgenet.org/browser/0/1/0/C0751366
Set type: disease
Association: gene-disease associations curated from genetic association studies
Measurement: genetic association by data aggregation from genome-wide association and other genetic association studies

Genes (7):
- BRCA1 (BRCA1 DNA repair associated)
- CD274 (CD274 molecule)
- CEBPA (CCAAT enhancer binding protein alpha)
- MARCHF11 (membrane associated ring-CH-type finger 11)
- PLK1 (polo like kinase 1)
- PTPA (protein phosphatase 2 phosphatase activator)
- TP53 (tumor protein p53)
